gga-miR-132c-5p
Gallus gallus, miRDB v6.0

Method: targets predicted by MirTarget, scored from 50 to 100; a score above 80 is most likely real

Predicted targets, score 80 to 90 (37):
ADCY7 ADGRL2 BBTN2 CHSY3 DDX18 DERL1 FGD3 GABARAPL2 GRM8 IFITM10 IFNGR2 KBTBD3 KLHL18 LOC101750517 MBOAT1 MCF2L NCOA3 NKAIN3 NUDT14 POLR2J RAB11B RAD23B RADX RPS6KA3 RRP15
SH3BGRL3 SMC2 SMG7 TBPL1 TFAM TNRC6C TPX2 TUBB UBE2Q2 YTHDF1 ZCCHC10 ZNF384

Predicted targets, score 90 to 100 (14):
ABITRAM ANTXR1 DCBLD2 FAM26E FAM49B KCNB2 LRATD1 LUM MMD OSGEPL1 RSPH10B SEMA3A SVOPL ZNF292

Transcript models since retired from RefSeq, score 80 or more (33):
XM_003642995, XM_004937516, XM_004938345, XM_004940040, XM_004940041, XM_004945034, XM_004945099, XM_004945100, XM_004945190, XM_004945994, XM_004947055, XM_015276629, XM_015278519, XM_015279016, XM_015279018, XM_015279819, XM_015280204, XM_015281804, XM_015282375, XM_015284462, XM_015286093, XM_015287492, XM_015287552, XM_015287553, XM_015287554,
XM_015292274, XM_015292406, XM_015296049, XM_015296696, XM_015296697, XM_015296698, XM_015296699, XM_415406
